WNK3 (WNK lysine deficient protein kinase 3)
Homo sapiens, KEA3, PhosphoSitePlus 2021 library

Content: substrates from PhosphoSitePlus

Substrates (2):
WNK1 SLC12A6
